193 min post first-cleavage Ce
Caenorhabditis elegans, WormBase development annotations

The time period encompassing the 193rd minute post first cleavage at 20 Centigrade with respect to Sulston's lineage tree.

Identifier: WBls:0000304
Parent terms: is a occurrent; is a C. elegans life stage occurring during gastrulation; part of gastrulating embryo Ce

Genes expressed at this stage: WBPaper00040986 (109):
alr-1, aptf-4, attf-2, attf-4, B0310.2, C25D7.10, C50F7.5, cdc-5L, ceh-16, ceh-21, ceh-27, ceh-36, ceh-41, ceh-43, ceh-6, cep-1, cnd-1, cwn-1, dhhc-10, die-1, dpl-1, dpy-31, dsl-1, eef-1A.1, egl-27,
egl-5, elt-1, elt-2, elt-6, eor-1, F16B12.6, F21D5.9, fkh-4, gadr-1, glp-1, his-72, hlh-1, hlh-16, hlh-26, hlh-3, hmg-1.2, hmg-11, hnd-1, hsp-3, irx-1, isw-1, lin-1, lin-11, lin-13, lin-26,
lin-32, lin-39, lir-2, lsy-27, mab-5, madf-10, mel-28, mep-1, mir-57, mml-1, moe-3, myrf-2, nfyb-1, nhr-171, nhr-2, nhr-23, nhr-25, nhr-49, nhr-57, nhr-67, nhr-68, nhr-69, nhr-79, nob-1, pal-1,
pax-3, pbrm-1, pes-1, pgp-2, pgp-3, pha-4, pros-1, R144.3, rbm-26, ref-1, ref-2, saeg-2, sdc-2, sdz-28, sdz-38, sea-1, skr-8, sma-9, sup-37, swsn-7, T22C8.3, tbx-11, tbx-35, tbx-38, tbx-8,
tbx-9, tlp-1, tps-2, ttx-3, unc-130, vab-7, zip-8, zip-9, ZK185.1
